# Mouse Motor Cortex-cross-species cluster-Lamp5+ GABAergic Neuron 1

Organism: Mus musculus
Source: Enrichr library Azimuth 2023
Set type: marker genes of a cell type
Resource: https://azimuth.hubmapconsortium.org/

Genes (9):
- Nxph1 (neurexophilin 1)
- Lamp5 (lysosomal-associated membrane protein family, member 5)
- Pde11a (phosphodiesterase 11A)
- Unc5c (unc-5 netrin receptor C)
- Gm30835 (predicted gene, 30835)
- Grin2a (glutamate receptor, ionotropic, NMDA2A (epsilon 1))
- Ndst4 (N-deacetylase/N-sulfotransferase (heparin glucosaminyl) 4)
- Ndnf (neuron-derived neurotrophic factor)
- Luzp2 (leucine zipper protein 2)
